PMC4310328 F1
Homo sapiens, Enrichr library PFOCR Pathways 2023

Study: PMC4310328
Set type: genes read from a pathway figure of a published paper
Resource: https://pfocr.wikipathways.org/

Genes (11):
- C2 (complement C2)
- C5 (complement C5)
- C7 (complement C7)
- C9 (complement C9)
- CD59 (CD59 molecule (CD59 blood group))
- CD59B
- CR1 (complement C3b/C4b receptor 1 (Knops blood group))
- CRP (C-reactive protein)
- MASP1 (MBL associated serine protease 1)
- MASP2 (MBL associated serine protease 2)
- TCN1 (transcobalamin 1)
